Organism: Nakaseomyces glabratus CBS 138
Source: Gene Ontology annotations
Aspect: biological process
Evidence codes: IEA electronic annotation

Genes annotated directly (1):
- CAGL0L04422g: acts upstream of or within, IEA

GO term: adenosine 5'-(hexahydrogen pentaphosphate) catabolic process
The chemical reactions and pathways resulting in the breakdown of adenosine 5'-(hexahydrogen pentaphosphate).
Identifier: GO:1901911
Synonyms: adenosine 5'-(hexahydrogen pentaphosphate) breakdown; adenosine 5'-(hexahydrogen pentaphosphate) catabolism; adenosine 5'-(hexahydrogen pentaphosphate) degradation
Parent terms: is a purine ribonucleotide catabolic process
